Organism: Mus musculus
Source: miEAA, GO Annotations indirect mature

microRNAs (18):
mmu-miR-1187, mmu-miR-1198-5p, mmu-miR-129-5p, mmu-miR-297a-5p, mmu-miR-297b-5p, mmu-miR-297c-5p, mmu-miR-298-5p, mmu-miR-377-3p, mmu-miR-466a-5p, mmu-miR-466d-5p, mmu-miR-466e-5p, mmu-miR-466i-5p, mmu-miR-466k, mmu-miR-466l-5p, mmu-miR-466p-5p, mmu-miR-5101, mmu-miR-511-3p, mmu-miR-675-3p

microRNA set: bile acid signaling pathway (GO:0038183)
